Organism: Homo sapiens
Source: DSigDB
Evidence: PubChem bioassay activity

Targets (5):
- GFER (growth factor, augmenter of liver regeneration)
- MRGPRX1 (MAS related GPR family member X1)
- RXFP1 (relaxin family peptide receptor 1): Potency 15.8489 uM
- SLC5A7 (solute carrier family 5 member 7): IC50 1.82563 uM; IC50 2.37475 uM
- TDP1 (tyrosyl-DNA phosphodiesterase 1): Potency 15.9616 uM

Compound: IB-MECA
